Disease: combined oxidative phosphorylation deficiency 16
Species: Xenopus tropicalis
Database: Alliance of Genome Resources disease annotations
Description: A combined oxidative phosphorylation deficiency that has material basis in homozygous or compound heterozygous mutation in the MRPL44 gene on chromosome 2q36.1.
Identifier: DOID:0111469
Synonyms: COXPD16; infantile hypertrophic cardiomyopathy due to MRPL44 deficiency
Parent terms: is a autosomal recessive disease; is a combined oxidative phosphorylation deficiency
Evidence codes: IEA electronic annotation

Associated genes (1):
- mrpl44 (mitochondrial ribosomal protein L44): implicated via orthology, IEA based on MRPL3 (Sce), MRPL44 (Hsa)
